# GOBP_PROTEIN_LOCALIZATION_TO_CELL_SURFACE

Organism: Homo sapiens
Source: MSigDB 2026.2.Hs, GO biological process

protein localization to cell surface

Members (60):
ACTN2, JAM3, COMMD1, MIR520B, EPHB2, GPD1L, RAB11FIP5, PLAUR, VPS54, ANK2, GOPC, TNF, LEPROT, HFE, FGF7, RANGRF, EGF, KCNAB2, NEDD4L, SNX33, ARF6, MESD, RAB11B, ANGPT1, MIR520E,
PTPRK, HSP90AB1, GGA2, GPIHBP1, GGA1, STX3, MAP1A, USP4, FLNA, EMP2, TMEM35A, GGA3, ABCA7, STX4, PTPRU, FBLN5, TOR1A, PICALM, TAX1BP3, CAV3, VCL, FGF10, TM2D3, PRRT1, RIC3,
AKT1, FCN1, TYROBP, ABCA2, GPM6B, CD177, UNC50, BDNF, CACHD1, CTNNB1

Exact source: GO:0034394
